# LUBAC complex

Organism: Sus scrofa
Source: Gene Ontology annotations
Aspect: cellular component
Evidence codes: IBA biological aspect of ancestor; IEA electronic annotation

A ubiquitin ligase complex that catalyzes linear head-to-tail polyubiquitin conjugation on its targets. In human the complex consists of RBCK1, RNF31 and SHARPIN, and has an MW of approximately 600 kDa, suggesting a heteromultimeric assembly of its subunits. LUBAC stands for Linear Ubiquitin Chain Assembly Complex.

Genes annotated directly (4):
- OTULIN (OTU deubiquitinase with linear linkage specificity): colocalizes with, IEA
- RBCK1 (RANBP2-type and C3HC4-type zinc finger containing 1): part of, IBA; IEA
- RNF31 (ring finger protein 31): part of, IEA
- SHARPIN (SHANK associated RH domain interactor): part of, IBA; IEA

Identifier: GO:0071797
Parent terms: is a ubiquitin ligase complex
